GO term: left/right axis specification
Species: Homo sapiens
Database: Gene Ontology annotations
Description: The establishment, maintenance and elaboration of the left/right axis. The left/right axis is defined by a line that runs orthogonal to both the anterior/posterior and dorsal/ventral axes. Each side is defined from the viewpoint of the organism rather of the observer (as per anatomical axes).
Identifier: GO:0070986
Synonyms: left-right axis specification
Parent terms: is a axis specification; part of left/right pattern formation
Aspect: biological process
Evidence codes: IEA electronic annotation; ISS sequence or structural similarity

Genes annotated directly (4):
- PITX2 (paired like homeodomain 2): involved in, ISS; IEA
- PKD1L1 (polycystin 1 like 1, transient receptor potential channel interacting): involved in, ISS
- CITED2 (Cbp/p300 interacting transactivator with ED-rich tail 2): involved in, ISS; IEA
- SETDB2 (SET domain bifurcated histone lysine methyltransferase 2): involved in, ISS

Genes annotated directly: involved in, IEA (4):
NOTCH1 ZIC3 DLL1 NOTCH2
